phosphoenolpyruvate carboxykinase (GTP) activity
Caenorhabditis elegans, Gene Ontology annotations

Catalysis of the reaction: GTP + oxaloacetate = GDP + phosphoenolpyruvate + CO2.

Identifier: GO:0004613
Synonyms: phosphoenolpyruvate carboxylase (GTP)
Parent terms: is a phosphoenolpyruvate carboxykinase activity
Aspect: molecular function
Evidence codes: IBA biological aspect of ancestor; IEA electronic annotation

Genes annotated directly (3):
- pck-1 (Phosphoenolpyruvate carboxykinase): enables, IEA; IBA
- pck-3 (phosphoenolpyruvate carboxykinase (GTP)): enables, IEA; IBA
- pck-2 (Phosphoenolpyruvate carboxykinase): enables, IEA; IBA
